Set: hexose transmembrane transport
Species: Homo sapiens
Database: Harmonizome dataset GO Biological Process Annotations 2023
Description: The directed movement of hexose into, out of or within a cell, or between cells, by means of some agent such as a transporter or pore. Hexoses are any aldoses with a chain of six carbon atoms in the molecule. (Gene Ontology, GO_0008645)
Link: http://amigo.geneontology.org/amigo/term/GO_0008645
Set type: biological process
Association: gene-biological process associations from curated gene annotations
Measurement: association by literature curation

Genes (23):
- PPARD (peroxisome proliferator activated receptor delta)
- PPBP (pro-platelet basic protein)
- SLC2A1 (solute carrier family 2 member 1)
- SLC2A10 (solute carrier family 2 member 10)
- SLC2A11 (solute carrier family 2 member 11)
- SLC2A12 (solute carrier family 2 member 12)
- SLC2A14 (solute carrier family 2 member 14)
- SLC2A2 (solute carrier family 2 member 2)
- SLC2A3 (solute carrier family 2 member 3)
- SLC2A4 (solute carrier family 2 member 4)
- SLC2A5 (solute carrier family 2 member 5)
- SLC2A6 (solute carrier family 2 member 6)
- SLC2A7 (solute carrier family 2 member 7)
- SLC2A8 (solute carrier family 2 member 8)
- SLC2A9 (solute carrier family 2 member 9)
- SLC45A1 (solute carrier family 45 member 1)
- SLC45A3 (solute carrier family 45 member 3)
- SLC50A1 (solute carrier family 50 member 1)
- SLC5A1 (solute carrier family 5 member 1)
- SLC5A10 (solute carrier family 5 member 10)
- SLC5A2 (solute carrier family 5 member 2)
- SLC5A3 (solute carrier family 5 member 3)
- SLC5A9 (solute carrier family 5 member 9)
